# MOLT-13

Organism: Homo sapiens
Source: Harmonizome dataset COSMIC Cell Line Gene CNV Profiles
Set type: cell line
Association: gene-cell line associations by copy number variation of gene across cell lines
Measurement: copy number variation by microarray

Human T cell leukemia cell line; established from the bone marrow of a 2-year-old girl with T-ALL (T cell acute lymphoblastic leukemia, FAB L2) at relapse in 1983. (BRENDA Tissue and Enzyme Source Ontology, BTO_0004171)

Low copy number (3):
TRGC2, TARP, ALG1L2
